shelterin complex
Aspergillus nidulans FGSC A4, Gene Ontology annotations

A nuclear telomere cap complex that is formed by the association of telomeric ssDNA- and dsDNA-binding proteins with telomeric DNA, and is involved in telomere protection and recruitment of telomerase. The complex is known to contain TERF1, TERF2, POT1, RAP1, TINF2 and ACD in mammalian cells, and Pot1, Tpz1, Rap1, Rif1, Rif2 and Taz1 in Saccharomyces. Taz1 and Rap1 (or their mammalian equivalents) form a dsDNA-binding subcomplex, Pot1 and Tpz1 form an ssDNA-binding subcomplex, and the two subcomplexes are bridged by Poz1, which acts as an effector molecule along with Ccq1.

Identifier: GO:0070187
Synonyms: Pot1 complex; Pot1-Tpz1 complex; telosome
Parent terms: is a nuclear telomere cap complex
Aspect: cellular component
Evidence codes: IBA biological aspect of ancestor

Genes annotated directly (1):
- ANIA_01906 (putative transcription factor Rap1): part of, IBA
